Gene set: cartilage
Species: Homo sapiens
Database: Harmonizome dataset GeneRIF Biological Term Annotations
Description: A specialized, fibrous connective tissue, forming most of the temporary skeleton of the embryo, providing a model in which most of the bones develop, and constituting an important part of the growth mechanism of the organism. It exists in several types, the most important of which are hyaline cartilage, elastic cartilage, and fibrocartilage. Also used as a general term to designate a mass of such tissue in a particular site in the body. (BRENDA Tissue and Enzyme Source Ontology, BTO_0000206)
Set type: biological term
Association: gene-biological term associations from literature-supported statements describing functions of genes
Measurement: association by literature curation

Genes (292):
SP7, KLF5, ADAMTS5, MAPK3, LUM, BMPR1A, DEFB4A, FGF2, IL1RN, CCN6, PLA2G2A, CNMD, ACVRL1, MMP10, ADAMTS7, CCN2, SPP1, ADIPOR1, BGN, COL9A3, ANKH, CCL11, COL16A1, ANGPT1, CHI3L1,
PTGER4, RUNX2, MIR181B1, SULF1, CD44, SEMA3A, TNC, CABIN1, TAC1, HGF, TGFBR3, CSF1, P4HA1, FGF18, CREBBP, P4HA2, TIMP2, ACAN, TIE1, FGFR3, ADAMTS4, DMP1, LRP5, WNT7A, S100A4,
TRPV1, PTPN1, ITGAV, AGER, HES5, IL6R, UCP2, INHBA, SIRT1, FAP, TRIB3, ASPN, HEXA, ADAM12, CDKN1A, HMGB2, FADD, SOCS3, MCAM, HSPG2, PROC, ALCAM, WIF1, MIR223, PAPSS2,
CLU, GHRL, GUSB, VWA1, KERA, PTHLH, BMP6, REST, PTH, CITED2, S100A8, B4GALT1, HEXB, ADIPOR2, BDKRB1, BIRC2, GALE, IRF6, S100B, MIR148A, PDPN, VCAN, MAZ, EXT1, DCX,
COL18A1, HRH1, BMP4, TGFBR1, COL10A1, NELL1, MIA, DCC, HMOX1, SAA1, HIF1A, HDAC1, IL1B, SOD2, DKK1, LRP1, ADAMTS8, ADIPOQ, TEK, AKT1, RMRP, SOX5, MAPK7, MMP2, ENGASE,
SP1, COL9A1, BSG, TTN, NAMPT, COL1A2, MIR558, CFLAR, COL6A4P1, S100A9, TGFA, EP300, MIR146A, COL7A1, CHI3L2, PRELP, CREB1, EGLN1, CTSK, FOXO1, ITGB3, NLRP3, EXT2, CRLF1, COL2A1,
CD163, TFAP2E, COMP, DPP4, KL, KLK14, TNFRSF25, TGM2, BGLAP, CD151, GREM1, BIRC3, LCN2, RELA, COL9A2, LTF, NR1D1, NOG, MATN3, SERPINE1, CHRDL2, RECK, AR, CTNNBIP1, FN1,
TIMP4, EDN1, SLC2A1, MIR1-1, HOTTIP, FOXO3, TNF, HRH2, GADD45B, TCF7L2, CCND1, CD40, OSM, NFKB1, VIP, NR4A2, HDAC7, C3, IHH, FAS, ALPL, TRPV4, SDC1, APOA1, DIO2,
PRL, DEFB103B, SOX9, MAPK1, TGFB1, VEGFA, SETDB1, HMGB1, MMP7, ELANE, CCN4, STAT1, DOT1L, PCOLCE, DCN, CTSS, DDR2, BDKRB2, IL6, IL18, IGFBP3, RCOR1, SOX6, MATN1, PRKCZ,
HAPLN1, PTH1R, CHRD, MEF2C, IGF1, FMOD, TLR4, CASP8, CEBPB, ELF3, MMP9, ESRRA, MIR18A, IL1A, IL21R, COL11A2, PTGES, RXFP1, SOST, FPR2, MMP1, SFRP1, ADAMTS12, BCL2, CHAD,
MMP13, IL7, LAYN, PITX1, GALNS, OLR1, IGF1R, BARX1, PRG4, S100A1, COL6A3, TNFRSF11B, PTGS2, TLR2, EPAS1, MMP3, TACR1, BMP2, CD47, CXCL8, MIR675, SPON1, PLA2G4A, ANGPTL4, TNFSF11,
HHIP, IL17A, CRP, PCSK6, GDF5, ROCK1, B3GAT3, MIR140, CRTAC1, IGFBP5, BIRC5, BMP7, CILP2, ATF6, SULF2, LEP, LEPR
